Organism: Homo sapiens
Source: KEA3, The Kinase Library library
Content: substrates predicted from peptide-array kinase motifs

Predicted substrates (763):
PHF2, ZFP36L2, RBM10, BRD7, TFRC, SNX29, ANKRD50, RGPD1, SUN1, ARHGDIB, RNF34, CECR2, RXYLT1, CELSR1, PRKDC, EIF3B, NADK2, OSBPL8, FBXW5, PHRF1, CPLX1, RUFY1, ARHGEF28, HSPA8, TVP23B,
HP1BP3, KIF13A, EIF2D, ERICH4, KIZ, CAV2, CEP55, RPRD1B, STAG2, RANGAP1, PCYT1A, AQP4, CAMSAP3, RBBP8, FNBP4, ARID4A, GNL2, DIDO1, NES, ERO1A, MIDEAS, EIF4EBP1, KIF21A, BOD1L1, OPA1,
RHBDF1, MCM3, RYBP, BECN1, CLTC, CEP162, ZDHHC5, PLEKHF2, SIPA1L1, PLEKHG1, BMS1, BNIP3, GCN1, GCFC2, SP1, OFD1, SENP1, PDS5B, EIF5B, ADRM1, LYST, PCNT, LRRC59, TUBA1A, CRYBG3,
SYNE2, SLC4A1AP, ARAP1, CHD8, PHF14, CCT6A, KMT2D, BLTP2, PALM2AKAP2, ASPM, ADH5, HMGCS1, ALMS1, WAPL, FLT3, BRF1, CEP350, FLNB, SHROOM3, ARHGAP35, TJP1, PEA15, FAM174C, IGF1R, PUS3,
USP11, MSANTD4, DDX24, IFNAR2, PPHLN1, UVSSA, NOL8, IWS1, FOXM1, TUBA1B, DDIAS, PLEKHM1, UBE2M, ATP5ME, SLC39A10, CEP43, FERMT2, ARHGAP22, STIMATE, FAM13A, TMPO, KIF16B, MRE11, AHCTF1, LRRFIP2,
NME2, RNF115, PHF20L1, FLRT3, DPF2, DNAAF2, RNF11, PANK4, AXIN2, PHAX, TUBA3E, PARVB, MFF, RANBP2, EXPH5, DNMT1, RBPJ, UTP3, RGPD6, DNAJC1, NPY2R, HEATR1, NOLC1, PDXDC1, NRP1,
POLE3, DDI2, PARN, UBE4B, GRAMD2B, JAK1, TAMALIN, MVB12A, OCRL, TANK, MIGA2, ATP1B3, NEFH, CHD1, EHBP1, CFTR, PEX19, NAP1L4, KIF4A, KIF20B, ALYREF, TP53BP1, PARP12, CHD3, RPS6KA5,
SPIRE2, THUMPD3, ARMCX3, RUNX1, HINT1, ACSL4, SERINC1, MAD1L1, ERCC6, RTTN, PRKACB, PHF3, RALGPS2, PTPRU, RNF169, PML, MYH8, MSLN, BDP1, CIAPIN1, CTNNA3, GPATCH2L, DIXDC1, AFF4, NUCLEOLIN,
RB1CC1, STK3, HEPH, FBRSL1, TTBK2, CDC42SE2, GEMIN5, UBXN7, AKAP9, DOCK11, IL7R, NCKAP1L, CIC, PSMC6, RPRD2, LRP2, KDM2A, TWF2, SMG6, RPP38, RALGAPA1, RGPD5, FANCM, CENPT, BMP2K,
S100A14, RPL22L1, CASZ1, PRPF8, CCDC18, B2M, TRPM7, COPS8, DSP, TPR, ARHGAP18, PLA2G4A, SLC4A1, FMNL1, PHF23, ZBTB48, USP47, CLIP1, CNOT12, APBB1IP, HNRNPC, IKBKB, ZFYVE9, PRR12, UBN1,
GPBP1, USP15, MDC1, PNPLA7, RBM15B, MSH2, KLHDC4, HDLBP, CPSF2, CKAP4, PELO, ZBTB21, ATRIP, CKM, ENTR1, SEPHS1, PJA2, TTN, SPIRE1, SH3PXD2B, AHNAK2, CEBPZ, BCL2L13, MACO1, SCAF11,
MACF1, EPB41, CENPE, EIF4ENIF1, NCF1, NPM1, BICD2, OVOL2, PCYT1B, TNFAIP1, MYBL2, FTO, MAST3, ZAP70, PHLDB2, RESF1, MARK1, CPD, KITLG, UBE2O, CEP97, FAM219A, BIRC6, INTS1, VCP,
PNMA2, RANBP1, DOCK10, KDM5A, HDGFL3, AKAP6, TOP1, FAM50A, EPB41L2, USP14, UBE2R2, CNKSR1, MSN, ANKLE2, SH2D3A, SPECC1, CCNB2, PACS1, CTNNA2, VRK1, SLC9A7, NCAPH, PCM1, CWC15, TDRKH,
USP4, IFFO1, SBF1, TOR1AIP2, ZHX1, TUBA4A, THRAP3, NBN, SEC16A, SERBP1, SIPA1L3, RAD51, ZNF507, STRIP1, HSPB7, NAMPT, MAP9, RNF214, LUC7L2, NME1, HOOK1, DEK, ZNF638, CTR9, AGGF1,
CDK5RAP2, WASF2, MAK16, ASH1L, RGPD4, TUBA1C, BRCA1, ZFC3H1, MTDH, GIGYF1, MAP2, PDGFRB, FERMT1, GRHL1, ALX1, LRBA, SUGT1, SVIL, SLC12A7, RAI1, CBX5, MYH11, AHNAK, CD5, RICTOR,
CRAMP1, CDC5L, SKAP2, RAI14, SRPRA, EML4, ADD1, TMEM94, CTNNA1, RNF220, GTF2B, EPB41L4A, PRP4K, ANXA2, NFKB2, ILF2, DYNC1LI1, PRDM4, TJP2, PHF12, OSBP, NEMF, METAP2, OXR1, DIP2B,
SLC12A6, NFIC, PHACTR4, RPS21, MYH1, MYH6, EIF4H, SMARCAD1, OGA, LIMA1, POR, SPC25, CCNF, SNRNP200, SYNJ1, PARVA, CGRRF1, NUMA1, EEF1E1, CLSPN, ZFP62, SPTAN1, LDB1, DDX20, RBM12B,
USP16, BLM, PARP4, TPT1, GCG, RETREG3, ZNF622, ERBIN, RBM8A, AZI2, SYNRG, PHF6, ESYT1, ABCC4, ACTN2, ITGB4, FAM161A, RGPD2, ROCK2, MYH2, RIPOR2, WDFY3, RRP1B, OSBPL3, ZNF217,
KCNMB4, FKBP3, STX4, CDC45, RSRC2, MTFR2, BUB1, CHD4, NASP, ACIN1, SCAF1, PDIA3, USP34, HNRNPUL1, TMEM200A, KLC2, RDX, ARID4B, NUFIP1, ZC3H13, RSF1, EIF3A, SMARCA1, NEBL, MIS18BP1,
POLR1F, SLX4, RASAL2, SMARCC2, PSME4, FLRT1, SP100, SLC35A5, CENPC, FAM50B, CDC34, ZFR, OPTN, NVL, AMPD2, MYLK, MYH3, RAF1, RANBP10, SRSF10, MAGI3, CLASP2, RACGAP1, PTPN13, CTPS2,
ADRB1, ATAD5, CCDC138, SURF2, PTK2, PIGR, PLIN2, SGO2, ECT2, AFTPH, TMCC1, USP24, ANK2, IQSEC1, ADRB2, LIMCH1, CDCA2, ZNF106, NRCAM, MTX3, PPA1, DAXX, RRM2, MAP1A, FTSJ3,
MATR3, RAD21, MYH7, SYNE1, MEAK7, LEMD3, MAP4, TDRD1, BRAP, TUBA3D, GPRIN2, MAP1B, MCRS1, NFAT5, CDC42EP4, ZFYVE16, PBK, REST, KANK1, HS1BP3, LYAR, DOCK9, TRIP6, INF2, SAPCD2,
HSP90AB1, URI1, VRK3, EIF4B, GTF2A1, C1QTNF1, SEC62, RFFL, MYH10, PEX14, PIEZO1, LCORL, DTL, UQCRC1, CANT1, SETD2, CPAP, FANCA, HUWE1, EZR, PRDM2, VPS8, TASOR2, RNF113A, MLPH,
TKT, ESPL1, EMSY, RABL6, WWOX, MYH9, PBRM1, SF3B1, AATF, MAPK7, ATRX, PSMC5, PWP2, TMX4, TCF4, SCN7A, POLR1G, RGPD8, DTNA, ATAD2, VIRMA, EGFR, MYH4, STUB1, NCOR2,
JUN, PEX1, COMMD10, APEH, PPP2R1A, TVP23C, TLN1, TRIP11, CASP8AP2, PTGES3, MDM2, KIF21B, CDC27, ANAPC5, STARD10, PARD3B, CENPF, FAM174B, TCF12, PACSIN3, MYH14, LNPEP, ANKRD28, ZFP36L1, MSI2,
BNIP3L, PARP1, TPM4, RGPD3, SYTL4, BCL7C, FLNA, POLR2E, CTNND1, CAVIN2, SNN, ERCC5, RELL1, TUBA3C, EHMT2, SETD1B, RPS6KB1, PWP1, DSTYK, KIF11, ZNF655, PLEC, CCDC88C, BCOR, PIK3C2A,
WDR62, SMARCA2, ZNF121, SPP1, ZNF207, NUP133, FERRY3, MTFR1L, GGPS1, KIF20A, DBNL, MKI67, MYG1, BIVM-ERCC5, AKT2, RCN1, ANAPC1, PRKAR2A, CRLF3, LTV1, INTS3, PATJ, ITPR3, CNTROB, NUP98,
SECISBP2L, FRYL, PPIP5K2, ZC3H15, GTSE1, RWDD4, THOC2, MLF1, STIMATE-MUSTN1, MTRES1, POGZ, SDCCAG8, RFC1, CPS1, ITPRID2, CA8, HSP90AA1, ERCC6L, GTF2I, ANXA1, RAB11FIP1, FRMD4B, KIF4B, RCOR3, SLC6A15,
SART1, TPRN, PARD3, RIOK2, LMTK2, SLTM, DGCR8, SAFB, ZNF79, TOMM22, CST3, TRAF4, LCP2, LGALSL, SEC63, CARS1, LRRFIP1, ARHGAP15, GOLGB1, SAFB2, NOTCH2, NCK1, NUPR1, PDCD11, UBR4,
TACC3, RIF1, ANKRD11, PPP4R2, TOB1, CABIN1, RNF2, MAP3K20, PHB2, MLXIP, CDC25C, LMNA, SBF2, HNRNPL, DENND4A, SF3B2, RCN2, CWC22, STK4, USP48, YIPF6, ATAD2B, PRKCQ, KIDINS220, CEP250,
DENND1B, ZFHX4, NR3C1, SLC38A2, SAP18, ATXN7, KTN1, ZNF740, ARFIP1, SEC61A1, LOC102724159, ELL2, ZBTB2

Kinase: PLK1 (polo like kinase 1)
